# paraspeckles

Organism: Danio rerio
Source: Gene Ontology annotations
Aspect: cellular component
Evidence codes: IDA direct assay; IEA electronic annotation; ISS sequence or structural similarity

Discrete subnuclear bodies in the interchromatin nucleoplasmic space, often located adjacent to nuclear specks. 10-20 paraspeckles are typically found in human cell nuclei.

Genes annotated directly (5):
- alkbh5 (alkB homolog 5, RNA demethylase): is active in, ISS
- cpsf6 (cleavage and polyadenylation specific factor 6): is active in, IDA PMID:32330562 | located in, ISS
- nudt21 (nudix hydrolase 21): located in, ISS
- pspc1 (paraspeckle component 1): located in, IEA
- sfpq (splicing factor proline/glutamine-rich): located in, IEA

Identifier: GO:0042382
Parent terms: is a nuclear ribonucleoprotein granule
